Gene set: Myositis
Species: Homo sapiens
Database: Harmonizome dataset CTD Gene-Disease Associations
Description: An inflammatory process affecting the skeletal muscles. Causes include infections, injuries, and autoimmune disorders.. Inflammation of a muscle or muscle tissue. (Experimental Factor Ontology, EFO_0000783)
Link: http://ctdbase.org/detail.go?type=disease&acc=MESH:D009220
Set type: disease
Association: gene-disease associations by manual literature curation
Measurement: association by literature curation

Genes (728):
IL1RN, IGHG2, IGHG1, IGKC, CYP3A4, IFNG, TNF, IGF1, CASP3, ABCB1, CAT, CCL2, JUN, NR1I2, IL6, PPARA, PPARG, ABCC2, TGFB1, FOS, NR1I3, HMGCR, SCD, ABCC3, APOE,
HMOX1, AKT1, CDKN1B, NR3C1, CASP9, POR, VCAM1, CYP2C8, SERPINE1, BCL2L1, EGR1, ABCA1, UGT1A1, BCL2, APOA1, CYP3A5, MMP9, BAX, EIF4EBP1, KCNH2, CDKN1A, GADD45A, ALDH1A1, COL1A1, VEGFA,
MYC, FAS, ABCB11, ABCB4, FDFT1, VCAN, LDLR, MPO, IL1B, TP53, CTNNB1, RHOA, NOS2, NOS3, CASP8, ANXA5, MAPK3, CCNG1, CFLAR, ANGPTL4, CCND3, CXCL8, INSIG1, CYP2B6, CDK4,
FASN, LPL, TNFSF10, E2F1, SLC22A5, SCARB1, PCNA, GSN, CCNA2, ICAM1, CDK2, CP, FN1, EDN1, ABCC4, GNAS, S100A9, MAPK1, MYH6, GSK3B, MMP2, IL4, SLCO1B1, HSPA8, BNIP3,
ATP2A2, NFKBIA, SPP1, RUNX2, PLA2G4A, S100A8, STMN1, BIRC5, CYBA, APOB, FBXO32, ANXA4, RELA, C1QBP, FADS1, NFKB1, CCNB1, CCND1, PTGS2, HSDL2, RB1, DKK1, CYCS, KLF10, CXCL10,
ECH1, PCK1, APP, CCNE1, XBP1, SLC5A5, HMGCS1, CHEK1, IL1A, TF, CD14, IGFBP2, UCP2, NFE2L2, FADS2, ARHGAP45, PHYH, ATF3, MAPK14, CYP1A2, NR1H3, DDIT3, ALB, F2, CYP2C9,
CYP1A1, INS, SLC22A1, EFNB3, TRADD, CCL5, HSPD1, EGFR, TAGLN, MTOR, PLTP, CTSL, SLC22A2, BMP2, ACADVL, ACADL, LEP, BMAL1, PRDX2, LOX, TIMP1, MAPK8, COL11A1, MKI67, EDNRA,
CDKN2A, ERP29, CCN2, SREBF2, ACACB, PLAT, ARG1, DGAT1, GPD1, CYP2C19, ECI1, STAT1, VIM, FASLG, RARA, CKM, CEBPB, SLC27A2, SOD1, DBI, MAD2L1, DUSP1, HES5, RRM2, KRT8,
ANXA1, CPT2, TUBB3, PDIA4, TGFB2, CD83, NDRG1, ALPL, SELE, BID, SGK1, KCNA5, CXCR4, NR1D1, KCNK1, BTG2, GJB1, HADH, CYP2D6, ATF4, ID2, CPT1A, CAV1, HSD17B4, IGF1R,
FSCN1, FABP5, NQO1, AGT, FOSL1, ABCG5, BDNF, COL1A2, CMBL, SLC6A4, SERINC3, CDK5, ENPEP, POMC, HMGB2, ELOVL6, NCOA1, LIF, GLDC, G0S2, SRGN, CLCN4, PGRMC1, COL12A1, MGP,
CITED2, ISYNA1, NRP1, ENPP1, SPON2, TMSB4X, A2M, INSR, CDKN1C, TNFRSF1A, RHOB, FMO1, ITGB2, HMGB1, CASP7, FKBP5, SOD2, TPM1, TMEM97, EGR2, PDK4, CD36, CALB1, GAPDH, IL18,
GDF15, SULT1A1, G6PC1, FABP2, PC, BAD, TLR4, PPARD, HSPA5, GJA1, LGALS3, HBEGF, XDH, CLU, CA3, GSTP1, CALR, HRAS, TFRC, SREBF1, RELN, BCL3, RUNX1, ALAS2, CASP6,
RAD51, AK4, BCAT1, ODC1, EPHX2, THBS1, KRT18, RAC1, DBP, ABCG2, FGF21, ACACA, FABP1, NPPB, BCL2L11, CDO1, SDC2, ACSL1, FMOD, WNT4, LHB, IRS1, CCN1, SDC1, AKAP12,
SRXN1, APOC3, CCNB2, EIF4G3, MGST1, ACTA2, CYP4A11, CYP17A1, PPP1R15A, KLF2, SLC2A4, NPY, CFD, CCL3, ME1, RGS4, ERRFI1, PRL, SCG2, MAOA, VDR, HDC, EFNA1, GPAM, LHX2,
COL15A1, MAP3K4, EPCAM, FBP1, ABCC6, F3, ASS1, S100A10, CCND2, PCK2, IL12A, HERPUD1, TRIB3, IGFBP1, CTSB, LCN2, MGMT, ADRB3, TAT, TRIM63, ARHGEF2, ACAA2, IGFBP4, PPP1R14A, FRMD4A,
FAM107A, CD44, COL4A1, FABP4, TIMP2, CLDN1, MMP3, GPX1, GSTO1, HP, GRN, CDK1, FLOT1, HNRNPAB, RPS6KB1, SQSTM1, ARHGEF3, CYP39A1, CDC42, MCM4, CYP7A1, AIFM1, HSP90AA1, GSR, MAP2K6,
TNFRSF10B, PSMA6, ALDH2, FABP3, CD151, KCND2, ACO2, DNAJA1, PLAU, IL13, MGLL, ETFDH, CD52, VLDLR, KIF20A, DHCR24, TNC, CDKN3, CYP26A1, SLCO3A1, GHR, PLK2, NFATC3, ADAM9, STX3,
RAF1, EHHADH, IGFBP3, RXRA, KDR, HNF4A, HDAC1, COTL1, HSD17B11, BIRC3, KLF4, AKR7A3, GCG, BHLHE40, APOA4, TSC22D3, BMP1, GSTM2, PRKCA, SOX11, GSTT1, DNAJB9, CH25H, FSHB, UGT2B17,
H2BC21, ANK3, CDCA7, THRA, GOT1, ACTN1, SUCLG1, SORBS1, RFC5, CBR1, INHBA, RBPMS, PCDH7, ARL6IP5, SLC2A3, BGLAP, GRPEL1, H2AX, PTEN, TOP2A, SPON1, RETSAT, FOSB, HMGCS2, PDIA3,
AQP3, NAPSA, OAT, DIO3, RHOC, DCXR, FGFR2, BMP4, SOD3, LOXL2, ATP6V1A, CYP2E1, PDLIM7, NPPA, SQLE, FGF2, GSTM1, NPHS1, TDO2, CSRP3, IRF1, MYOC, KLF6, GADD45G, IGFBP5,
RARB, IFITM1, PPL, MDK, BACH1, CES2, XIAP, PTTG1IP, RPS6, MAP1B, HIF1A, PLK4, GRB10, PPARGC1A, ADIPOQ, GTSE1, STAR, STAT3, PDGFB, HSD11B1, MDM2, TGFBR2, RFLNB, PCSK9, FBLN1,
DEPP1, TNFSF11, CD40, WIPI1, SFRP2, GLUL, IL2, TIMP3, IL15RA, HSPA1A, MCAM, HSPB1, TNFRSF11B, HSD11B2, EPO, GPX2, SMAD3, MTTP, ELN, ANGPT1, CDT1, ABCD3, SERPINA3, BBC3, ADM,
ASAH1, ID3, GEM, SLC39A8, OGDH, SFTPB, CYBB, IL23A, TGFA, MVP, IL33, DUSP6, TGM2, TLR2, MAP2K3, TNNI3, H1-2, SERPINE2, ASNS, IER3, DNMT1, IGF2, ITGAM, TXNIP, FGF9,
ECHS1, ACOX1, PHLDA2, ATF5, KCNMA1, EPHX1, SLCO2B1, COL3A1, HLA-DRA, SLCO4C1, CYP3A7, ITGB4, DECR1, ALDH1A2, EGR3, HSPA4L, LPIN1, WNT5A, SP110, PDZRN3, SOCS3, NDRG2, NCF1, AREG, POU5F1,
TGIF1, TBX3, CRYAB, NUPR1, ECHDC2, ITGA5, RPSA, CLDN4, CD40LG, MCM7, MMP13, ALOX5AP, LHCGR, STAT5A, LBP, PER1, LCAT, ENO1, PRC1, CAPN6, PDCL3, MTFR1, IGFBP6, CREB1, RETN,
COL18A1, FBN1, GBP2, GSTM3, SP1, SESN1, CCNF, RGN, HNF1B, TINAGL1, WLS, PLBD1, ACTB, PROC, MYB, PARP1, NEFM, CYP1B1, TUBB, CD2AP, DAPK2, LARP6, DEPTOR, LIPC, WEE1,
DDIT4, SMAD7, CFB, LMNB1, ECI2, COL13A1, GASK1B, GPC4, NIT1, PLEKHA5, RAD50, ARC, CYP19A1, PLCB1, CXCL1, RXRG, KLF5, ESR1, NELL2, TMOD1, TUBA1A, HSD17B2, PDIA6, MME, CXCL12,
CPT1B, CD55, PTPRZ1, MLLT3, ABHD1, CDC25A, RGS17, WNT5B, ABCG1, RPS14, GJA5, PPP1R1B, PTK2B, GDNF, IL33R, GFAP, VASN, GRIK2, CKS2, ACO1, GSTT2, FRMD6, CCAR1, MMP16, INHBE,
SESN2, TYMS, PKLR, SLC30A1, IDH1, LPCAT3, NUSAP1, REV3L, NPTX2, SSX2IP, EPHA4, NOS1, EIF4EBP2, NR4A1, IL10, MMP12, MT1A, LY6D, SLC22A3, CD38, PDYN, MT3, NPAS2, FXYD1, CDCA7L,
TDRD7, CNTN1, LRIG1
